ocular albinism 1
Homo sapiens, Alliance of Genome Resources disease annotations

An eye disease that is characterized by reduced pigmentation of the iris and the resulting impairment of visual acuity without significantly affecting the color of skin or hair and has material basis in mutation in the GPR143 gene that encodes segments of the melanosomes that stores melanin.

Identifier: DOID:0050633
Synonyms: Nettleship-Falls type ocular albinism; OA1; ocular albinism; Ocular Albinism Type 1; ocular albinism type I
Parent terms: is a Albinism
Child terms with annotated genes: ocular albinism with sensorineural deafness (1)
Evidence codes: IAGP association of genotype and phenotype; IEA electronic annotation

Associated genes (3):
- SLC24A5 (solute carrier family 24 member 5): implicated via orthology, IEA based on Slc24a5 (Mmu)
- TYR (tyrosinase): implicated, IAGP PMID:7704033
- GPR143 (G protein-coupled receptor 143): implicated, IAGP | implicated via orthology, IEA based on Gpr143 (Mmu)

Further genes annotated to more specific terms (1):
- MITF (melanocyte inducing transcription factor)
